Relations of Homo sapiens KRT87P in curated interaction databases, through Pathway Commons

KRT87P interacts with CFTR (IntAct) [PMID 29924966]; FANCD2 (BioGRID) [PMID 31180492]; IQCB1 (BioGRID) [PMID 21565611]; STAT5A (BioGRID) [PMID 26496610].